# NR5A2 (nuclear receptor subfamily 5 group A member 2)

Organism: Homo sapiens
Source: ChEA3 tissue library, fibroblast
Content: genes co-expressed with the factor in samples of this tissue

Co-expressed genes (300):
SCN3B ZBTB8B KCNH6 TBX6 C1orf210 CYP17A1 LRG1 RP11-52B19.10 CCL22 DAPL1 C5AR1 SLC9B1 C6orf141 HOATZ PRMT8 EPHA10 GPR132 NPHS1 SULT2A1 CYP8B1 KIF6 PIAS1 AIRE DHODH RP5-1068B5.1
LDHBP1 OR7E39P AP006285.1 AP006285.2 KIR3DX1 OR7E43P GP2 NCCRP1 SFMBT1 ZIK1P1 CFAP418 SKP1P1 PFKFB1 ZNF383 MAB21L3 CDKL5 IL10 GPR12 ATCAY FN3K IKZF3 WNT9B TLCD3B CHEK1 AC063976.7
ZNF169 RP11-244F12.1 CFAP299 PCDHB11 RPS24P8 GTF2IP11 CTCFL RP11-346D6.4 MTCO3P21 STKLD1 ITGAL SEC14L4 RPL31P2 CFAP97D1 RP11-169L17.3 CR1 RP3-393P12.1 ZNF273 GSTM1 CCDC88B FUT1 SLC13A5 RP11-58E21.1 A2ML1 MILR1
SLC36A3 RP13-383K5.4 ZNF713 CCDC27 BNIPL CACNG8 EXPH5 PDCD6IPP2 QTRT1 FCRL2 ZNF747 ZNF556 AC156455.2 ATP1A4 TBC1D27P RPL12P17 CAPNS2 RP11-486A14.1 DRC8 PSPN SNX29P2 SPC25 MGC2752 RSPH3 PLPP2
SPIB SLC52A1 ISLR2 AL353898.1 ZNF665 RPS6KL1 RP11-805L22.2 PLEKHH1 FCAR CNKSR3 CATSPERG TRPM8 SDR42E1 SPMIP8 BHMT ZNF766 DRAXIN FAM227A MYOZ3 ZNF321P TCF23 CEACAM22P ZNF844 RASGRP3 CMB9-22P13.1
MPIG6B CLDN22 SYTL1 SACK1F TTBK2 SLC47A1 ZNF154 ZNF726 TSLIG3C RP11-234N17.1 SLC36A2 STAP2 RP11-758N13.3 ETFA ING1 TMC8 IQCN MANSC1 TNFRSF9 STAC2 NCMAP IFT22 FAM161A SKAP2 STMND1
CFAP92 SLC27A5 RPS24P6 TMEM213 KCTD9P4 SNRPFP1 LAT TAF8 KCTD9P2 GYG2P1 AP005901.1 LINC02210 TLR5 SPACA6 LY9 ZNF793 MPV17L MRPS17P1 RP11-231P20.2 RPL12P10 FAM9C VAV1 ZNF548 GNG7 FAM221A
CALN1 FBXL18 EFCAB11 TMEM266 GSDMA BICDL1 ZNF366 MTRFR UGT1A1 DGKB ZNF430 GALR1 NOTO DNAAF1 ZNF969P G6PC2 PRRG4 MAP4K1 BNIP3P28 ZNG1C C2orf81 HAMP FRG2 MED31 UNC13C
NFAM1 MCF2L2 PDCD7 IYD PCDHA4 ZNF180 NKTR ZNF785 RP11-44D5.1 YWHAQP5 RP4-701O16.5 SLC25A45 RPL7P41 CHST6 ZNF813 TBXA2R RP11-307A17.2 CTD-2521M24.4 SLC28A2 RP1-283E3.4 MEFV ZNF594 SPN RP11-1348G14.1 ASRGL1
TTYH1 CRIPTO3 RP11-941H19.2 ANKRD45 MTND4P30 PCDHA9 CC2D1A FBXO24 FGD2 BCAS1 GABPB2 ZNF506 UPK1B SLFN12L C17orf75 ZNF850 PYGM CLEC7A LRRC57 SPATA21 RNF125 OPRM1 KCNE1 PINLYP RNFT2
RP11-362F19.2 ACOXL RPS6KA5 KIAA2012 ANKRD30BP2 HINFP PTPN7 ATP6V0D2 XKR5 METTL2B SLC35E3 MYLK3 CFAP221 RP11-455G16.1 GGT6 RDH13 CYP4F11 PTCHD1 CLMN EFHB CDH7 AC016712.1 PIGR SPSB4 GRAMD2A
KLF17 TMPRSS11BNL PPIL3 SLC37A2 PNLIPRP1 TINCR PKD1L2 RP11-531F16.3 DYDC1 RP11-515E23.1 SLC26A8 NOS1 AC074019.2 RP11-74M13.4 CYTH4 SYNE4 ECT2L RP13-198D9.4 SPATA1 BRI3BP NLRP12 KCNA7 CCDC122 C6orf163 ASPA
